microRNA set: Ether lipid metabolism
Species: Homo sapiens
Database: miEAA, KEGG mature

microRNAs (831):
hsa-let-7a-5p, hsa-let-7b-5p, hsa-let-7c-5p, hsa-let-7d-5p, hsa-let-7e-5p, hsa-let-7f-5p, hsa-let-7g-5p, hsa-let-7i-5p, hsa-miR-1-3p, hsa-miR-100-3p, hsa-miR-100-5p, hsa-miR-101-3p, hsa-miR-103a-3p, hsa-miR-105-5p, hsa-miR-106b-5p, hsa-miR-107, hsa-miR-10a-5p, hsa-miR-10b-5p, hsa-miR-1180-5p, hsa-miR-1184, hsa-miR-1197, hsa-miR-1199-5p, hsa-miR-1200, hsa-miR-1205, hsa-miR-1207-3p,
hsa-miR-1207-5p, hsa-miR-122-3p, hsa-miR-1224-5p, hsa-miR-1225-3p, hsa-miR-1227-3p, hsa-miR-1228-3p, hsa-miR-1233-3p, hsa-miR-1233-5p, hsa-miR-1234-3p, hsa-miR-1236-3p, hsa-miR-1236-5p, hsa-miR-124-3p, hsa-miR-1247-3p, hsa-miR-1249-5p, hsa-miR-1250-3p, hsa-miR-1253, hsa-miR-125a-5p, hsa-miR-125b-5p, hsa-miR-126-5p, hsa-miR-1260a, hsa-miR-1260b, hsa-miR-1267, hsa-miR-1270, hsa-miR-1272, hsa-miR-1275,
hsa-miR-1277-5p, hsa-miR-128-3p, hsa-miR-1283, hsa-miR-1288-5p, hsa-miR-1289, hsa-miR-129-5p, hsa-miR-1295b-3p, hsa-miR-1296-3p, hsa-miR-1303, hsa-miR-1304-3p, hsa-miR-1305, hsa-miR-130a-3p, hsa-miR-130b-3p, hsa-miR-132-3p, hsa-miR-1322, hsa-miR-1324, hsa-miR-136-5p, hsa-miR-137-3p, hsa-miR-138-2-3p, hsa-miR-138-5p, hsa-miR-140-3p, hsa-miR-143-5p, hsa-miR-145-5p, hsa-miR-1468-3p, hsa-miR-146b-5p,
hsa-miR-147a, hsa-miR-148a-3p, hsa-miR-148b-3p, hsa-miR-150-5p, hsa-miR-152-3p, hsa-miR-153-5p, hsa-miR-1537-5p, hsa-miR-154-5p, hsa-miR-155-5p, hsa-miR-15a-5p, hsa-miR-15b-5p, hsa-miR-16-1-3p, hsa-miR-16-5p, hsa-miR-17-3p, hsa-miR-17-5p, hsa-miR-181a-5p, hsa-miR-181b-5p, hsa-miR-181c-5p, hsa-miR-181d-5p, hsa-miR-182-5p, hsa-miR-1825, hsa-miR-1827, hsa-miR-183-5p, hsa-miR-184, hsa-miR-185-5p,
hsa-miR-186-3p, hsa-miR-186-5p, hsa-miR-187-5p, hsa-miR-188-3p, hsa-miR-18a-5p, hsa-miR-18b-5p, hsa-miR-1909-3p, hsa-miR-190a-3p, hsa-miR-1910-3p, hsa-miR-1910-5p, hsa-miR-1914-3p, hsa-miR-1914-5p, hsa-miR-1915-3p, hsa-miR-192-3p, hsa-miR-192-5p, hsa-miR-193a-3p, hsa-miR-193b-3p, hsa-miR-193b-5p, hsa-miR-194-3p, hsa-miR-195-5p, hsa-miR-1972, hsa-miR-1976, hsa-miR-199a-3p, hsa-miR-199b-3p, hsa-miR-19a-3p,
hsa-miR-19a-5p, hsa-miR-19b-1-5p, hsa-miR-19b-2-5p, hsa-miR-19b-3p, hsa-miR-202-3p, hsa-miR-203a-3p, hsa-miR-203b-3p, hsa-miR-205-5p, hsa-miR-2053, hsa-miR-20a-3p, hsa-miR-20a-5p, hsa-miR-20b-5p, hsa-miR-21-5p, hsa-miR-2110, hsa-miR-2114-5p, hsa-miR-2115-3p, hsa-miR-2115-5p, hsa-miR-2116-3p, hsa-miR-214-3p, hsa-miR-214-5p, hsa-miR-215-5p, hsa-miR-216a-5p, hsa-miR-218-2-3p, hsa-miR-218-5p, hsa-miR-219a-5p,
hsa-miR-221-3p, hsa-miR-222-3p, hsa-miR-222-5p, hsa-miR-223-5p, hsa-miR-2276-5p, hsa-miR-2278, hsa-miR-23a-3p, hsa-miR-23b-3p, hsa-miR-24-3p, hsa-miR-2467-3p, hsa-miR-2681-5p, hsa-miR-2682-5p, hsa-miR-26a-5p, hsa-miR-26b-5p, hsa-miR-27a-3p, hsa-miR-27b-3p, hsa-miR-28-3p, hsa-miR-298, hsa-miR-29a-3p, hsa-miR-29b-3p, hsa-miR-29c-3p, hsa-miR-301a-3p, hsa-miR-301b-3p, hsa-miR-302a-3p, hsa-miR-302b-3p,
hsa-miR-302c-3p, hsa-miR-302d-3p, hsa-miR-302e, hsa-miR-3065-3p, hsa-miR-3065-5p, hsa-miR-30a-3p, hsa-miR-30a-5p, hsa-miR-30b-5p, hsa-miR-30c-1-3p, hsa-miR-30c-2-3p, hsa-miR-30c-5p, hsa-miR-30d-3p, hsa-miR-30d-5p, hsa-miR-30e-3p, hsa-miR-30e-5p, hsa-miR-3117-3p, hsa-miR-3117-5p, hsa-miR-3120-3p, hsa-miR-3120-5p, hsa-miR-3121-3p, hsa-miR-3125, hsa-miR-3126-3p, hsa-miR-3128, hsa-miR-3129-5p, hsa-miR-3131,
hsa-miR-3133, hsa-miR-3144-5p, hsa-miR-3145-3p, hsa-miR-3148, hsa-miR-3149, hsa-miR-3150b-3p, hsa-miR-3151-3p, hsa-miR-3153, hsa-miR-3156-3p, hsa-miR-3157-5p, hsa-miR-3158-5p, hsa-miR-3160-5p, hsa-miR-3162-3p, hsa-miR-3163, hsa-miR-3165, hsa-miR-3166, hsa-miR-3170, hsa-miR-3173-3p, hsa-miR-3174, hsa-miR-3175, hsa-miR-3177-5p, hsa-miR-3179, hsa-miR-3190-5p, hsa-miR-3191-3p, hsa-miR-3198,
hsa-miR-3199, hsa-miR-32-5p, hsa-miR-3200-5p, hsa-miR-3202, hsa-miR-320a-3p, hsa-miR-323a-3p, hsa-miR-324-5p, hsa-miR-326, hsa-miR-329-3p, hsa-miR-329-5p, hsa-miR-330-3p, hsa-miR-331-3p, hsa-miR-335-3p, hsa-miR-335-5p, hsa-miR-338-3p, hsa-miR-339-5p, hsa-miR-340-3p, hsa-miR-340-5p, hsa-miR-342-3p, hsa-miR-345-5p, hsa-miR-34a-3p, hsa-miR-34a-5p, hsa-miR-34b-5p, hsa-miR-34c-5p, hsa-miR-3529-5p,
hsa-miR-3606-3p, hsa-miR-3609, hsa-miR-3612, hsa-miR-3613-3p, hsa-miR-3617-3p, hsa-miR-3619-5p, hsa-miR-362-3p, hsa-miR-3622a-5p, hsa-miR-3622b-5p, hsa-miR-363-5p, hsa-miR-3646, hsa-miR-3652, hsa-miR-3658, hsa-miR-365a-5p, hsa-miR-365b-5p, hsa-miR-3660, hsa-miR-3662, hsa-miR-3664-3p, hsa-miR-3664-5p, hsa-miR-3665, hsa-miR-3666, hsa-miR-3667-3p, hsa-miR-367-5p, hsa-miR-3671, hsa-miR-3672,
hsa-miR-3675-3p, hsa-miR-3675-5p, hsa-miR-3689d, hsa-miR-369-3p, hsa-miR-369-5p, hsa-miR-371a-5p, hsa-miR-371b-5p, hsa-miR-372-3p, hsa-miR-372-5p, hsa-miR-373-3p, hsa-miR-373-5p, hsa-miR-374a-5p, hsa-miR-375-3p, hsa-miR-377-3p, hsa-miR-377-5p, hsa-miR-378a-5p, hsa-miR-379-5p, hsa-miR-382-3p, hsa-miR-383-5p, hsa-miR-3915, hsa-miR-3916, hsa-miR-3926, hsa-miR-3927-3p, hsa-miR-3929, hsa-miR-3935,
hsa-miR-3941, hsa-miR-3944-5p, hsa-miR-3978, hsa-miR-424-5p, hsa-miR-4252, hsa-miR-4256, hsa-miR-4257, hsa-miR-4261, hsa-miR-4262, hsa-miR-4267, hsa-miR-4269, hsa-miR-4271, hsa-miR-4274, hsa-miR-4279, hsa-miR-4282, hsa-miR-4284, hsa-miR-4287, hsa-miR-4291, hsa-miR-4293, hsa-miR-4294, hsa-miR-4295, hsa-miR-4301, hsa-miR-4303, hsa-miR-4306, hsa-miR-4307,
hsa-miR-4309, hsa-miR-4310, hsa-miR-4328, hsa-miR-4330, hsa-miR-4421, hsa-miR-4423-5p, hsa-miR-4428, hsa-miR-4430, hsa-miR-4433a-5p, hsa-miR-4435, hsa-miR-4436a, hsa-miR-4438, hsa-miR-4445-5p, hsa-miR-4446-5p, hsa-miR-4447, hsa-miR-4451, hsa-miR-4454, hsa-miR-4456, hsa-miR-4458, hsa-miR-4464, hsa-miR-4469, hsa-miR-4470, hsa-miR-4472, hsa-miR-4474-3p, hsa-miR-4475,
hsa-miR-4476, hsa-miR-4477a, hsa-miR-4477b, hsa-miR-4478, hsa-miR-4490, hsa-miR-4497, hsa-miR-449a, hsa-miR-449b-3p, hsa-miR-449b-5p, hsa-miR-449c-5p, hsa-miR-4500, hsa-miR-4502, hsa-miR-4504, hsa-miR-4510, hsa-miR-4511, hsa-miR-4514, hsa-miR-4519, hsa-miR-451b, hsa-miR-4522, hsa-miR-4524a-3p, hsa-miR-4524b-3p, hsa-miR-4525, hsa-miR-4526, hsa-miR-4531, hsa-miR-4533,
hsa-miR-454-3p, hsa-miR-455-3p, hsa-miR-4632-3p, hsa-miR-4635, hsa-miR-4639-3p, hsa-miR-4643, hsa-miR-4644, hsa-miR-4645-5p, hsa-miR-4649-3p, hsa-miR-4650-3p, hsa-miR-4650-5p, hsa-miR-4651, hsa-miR-4652-5p, hsa-miR-4654, hsa-miR-4655-5p, hsa-miR-4659a-3p, hsa-miR-4659a-5p, hsa-miR-4659b-3p, hsa-miR-4659b-5p, hsa-miR-4661-5p, hsa-miR-4662a-5p, hsa-miR-4663, hsa-miR-4665-5p, hsa-miR-4666a-5p, hsa-miR-4668-5p,
hsa-miR-4671-3p, hsa-miR-4673, hsa-miR-4677-3p, hsa-miR-4680-5p, hsa-miR-4684-5p, hsa-miR-4685-3p, hsa-miR-4688, hsa-miR-4689, hsa-miR-4691-3p, hsa-miR-4692, hsa-miR-4693-3p, hsa-miR-4695-5p, hsa-miR-4698, hsa-miR-4707-3p, hsa-miR-4709-3p, hsa-miR-4711-3p, hsa-miR-4711-5p, hsa-miR-4713-5p, hsa-miR-4714-3p, hsa-miR-4715-3p, hsa-miR-4718, hsa-miR-4719, hsa-miR-4720-5p, hsa-miR-4722-3p, hsa-miR-4723-5p,
hsa-miR-4725-3p, hsa-miR-4726-3p, hsa-miR-4731-5p, hsa-miR-4735-3p, hsa-miR-4735-5p, hsa-miR-4736, hsa-miR-4738-3p, hsa-miR-4742-3p, hsa-miR-4747-5p, hsa-miR-4748, hsa-miR-4750-3p, hsa-miR-4753-3p, hsa-miR-4753-5p, hsa-miR-4755-3p, hsa-miR-4755-5p, hsa-miR-4761-5p, hsa-miR-4762-3p, hsa-miR-4762-5p, hsa-miR-4763-3p, hsa-miR-4765, hsa-miR-4768-5p, hsa-miR-4772-3p, hsa-miR-4772-5p, hsa-miR-4774-5p, hsa-miR-4775,
hsa-miR-4776-3p, hsa-miR-4777-3p, hsa-miR-4779, hsa-miR-4782-3p, hsa-miR-4783-3p, hsa-miR-4784, hsa-miR-4789-3p, hsa-miR-4789-5p, hsa-miR-4793-5p, hsa-miR-4797-3p, hsa-miR-4797-5p, hsa-miR-4799-3p, hsa-miR-483-3p, hsa-miR-484, hsa-miR-485-5p, hsa-miR-494-3p, hsa-miR-496, hsa-miR-497-5p, hsa-miR-4999-5p, hsa-miR-5000-3p, hsa-miR-5006-3p, hsa-miR-5007-5p, hsa-miR-5008-3p, hsa-miR-5009-5p, hsa-miR-500a-3p,
hsa-miR-5010-3p, hsa-miR-5010-5p, hsa-miR-5011-5p, hsa-miR-505-5p, hsa-miR-506-5p, hsa-miR-508-3p, hsa-miR-5087, hsa-miR-5089-5p, hsa-miR-5093, hsa-miR-511-5p, hsa-miR-512-3p, hsa-miR-512-5p, hsa-miR-513a-3p, hsa-miR-513a-5p, hsa-miR-513c-3p, hsa-miR-513c-5p, hsa-miR-514b-5p, hsa-miR-516a-3p, hsa-miR-516b-3p, hsa-miR-516b-5p, hsa-miR-5186, hsa-miR-5187-3p, hsa-miR-518a-5p, hsa-miR-5192, hsa-miR-5194,
hsa-miR-5195-3p, hsa-miR-5196-3p, hsa-miR-5196-5p, hsa-miR-519d-3p, hsa-miR-519d-5p, hsa-miR-520a-3p, hsa-miR-520b-3p, hsa-miR-520c-3p, hsa-miR-520d-3p, hsa-miR-520e-3p, hsa-miR-527, hsa-miR-532-3p, hsa-miR-542-3p, hsa-miR-544b, hsa-miR-545-3p, hsa-miR-545-5p, hsa-miR-548a-3p, hsa-miR-548a-5p, hsa-miR-548ab, hsa-miR-548ac, hsa-miR-548ad-5p, hsa-miR-548ae-5p, hsa-miR-548ag, hsa-miR-548ah-5p, hsa-miR-548ai,
hsa-miR-548ak, hsa-miR-548am-5p, hsa-miR-548ap-5p, hsa-miR-548aq-5p, hsa-miR-548ar-3p, hsa-miR-548ar-5p, hsa-miR-548as-5p, hsa-miR-548au-3p, hsa-miR-548au-5p, hsa-miR-548av-3p, hsa-miR-548av-5p, hsa-miR-548ay-5p, hsa-miR-548az-3p, hsa-miR-548b-5p, hsa-miR-548ba, hsa-miR-548bb-3p, hsa-miR-548bb-5p, hsa-miR-548c-3p, hsa-miR-548c-5p, hsa-miR-548d-3p, hsa-miR-548d-5p, hsa-miR-548e-3p, hsa-miR-548e-5p, hsa-miR-548f-3p, hsa-miR-548h-3p,
hsa-miR-548h-5p, hsa-miR-548i, hsa-miR-548j-5p, hsa-miR-548k, hsa-miR-548l, hsa-miR-548m, hsa-miR-548o-5p, hsa-miR-548p, hsa-miR-548s, hsa-miR-548v, hsa-miR-548w, hsa-miR-548y, hsa-miR-548z, hsa-miR-5571-5p, hsa-miR-5580-3p, hsa-miR-5581-3p, hsa-miR-5582-3p, hsa-miR-5582-5p, hsa-miR-5584-5p, hsa-miR-5585-3p, hsa-miR-5586-3p, hsa-miR-5588-3p, hsa-miR-5588-5p, hsa-miR-5589-3p, hsa-miR-5589-5p,
hsa-miR-559, hsa-miR-5590-5p, hsa-miR-562, hsa-miR-564, hsa-miR-5680, hsa-miR-5683, hsa-miR-5689, hsa-miR-569, hsa-miR-5690, hsa-miR-5691, hsa-miR-5692a, hsa-miR-5697, hsa-miR-5698, hsa-miR-5699-3p, hsa-miR-570-5p, hsa-miR-5702, hsa-miR-574-5p, hsa-miR-579-3p, hsa-miR-580-3p, hsa-miR-582-3p, hsa-miR-584-5p, hsa-miR-588, hsa-miR-589-3p, hsa-miR-590-3p, hsa-miR-593-3p,
hsa-miR-603, hsa-miR-604, hsa-miR-607, hsa-miR-6072, hsa-miR-6074, hsa-miR-6077, hsa-miR-6079, hsa-miR-608, hsa-miR-6086, hsa-miR-611, hsa-miR-6127, hsa-miR-6129, hsa-miR-6130, hsa-miR-6133, hsa-miR-6134, hsa-miR-615-3p, hsa-miR-616-3p, hsa-miR-616-5p, hsa-miR-619-5p, hsa-miR-620, hsa-miR-622, hsa-miR-625-3p, hsa-miR-625-5p, hsa-miR-627-3p, hsa-miR-629-3p,
hsa-miR-630, hsa-miR-636, hsa-miR-638, hsa-miR-642a-5p, hsa-miR-6499-3p, hsa-miR-650, hsa-miR-6501-5p, hsa-miR-6504-3p, hsa-miR-6506-5p, hsa-miR-6507-5p, hsa-miR-6508-5p, hsa-miR-6509-5p, hsa-miR-651-5p, hsa-miR-6510-3p, hsa-miR-6510-5p, hsa-miR-6511a-5p, hsa-miR-6512-3p, hsa-miR-6512-5p, hsa-miR-6514-3p, hsa-miR-6515-3p, hsa-miR-6515-5p, hsa-miR-6516-3p, hsa-miR-6516-5p, hsa-miR-657, hsa-miR-664b-3p,
hsa-miR-665, hsa-miR-670-3p, hsa-miR-6715b-5p, hsa-miR-6716-5p, hsa-miR-6719-3p, hsa-miR-6720-5p, hsa-miR-6721-5p, hsa-miR-6722-3p, hsa-miR-6727-3p, hsa-miR-6728-3p, hsa-miR-6730-3p, hsa-miR-6731-5p, hsa-miR-6732-3p, hsa-miR-6733-5p, hsa-miR-6734-3p, hsa-miR-6736-3p, hsa-miR-6737-3p, hsa-miR-6738-5p, hsa-miR-6739-5p, hsa-miR-6743-5p, hsa-miR-6745, hsa-miR-6746-5p, hsa-miR-6747-3p, hsa-miR-6751-3p, hsa-miR-6751-5p,
hsa-miR-6752-5p, hsa-miR-6758-5p, hsa-miR-6760-5p, hsa-miR-6764-3p, hsa-miR-6764-5p, hsa-miR-6766-3p, hsa-miR-6770-5p, hsa-miR-6771-3p, hsa-miR-6771-5p, hsa-miR-6778-3p, hsa-miR-6778-5p, hsa-miR-6780a-3p, hsa-miR-6780b-5p, hsa-miR-6783-5p, hsa-miR-6786-5p, hsa-miR-6787-3p, hsa-miR-6788-5p, hsa-miR-6789-3p, hsa-miR-6794-3p, hsa-miR-6795-3p, hsa-miR-6795-5p, hsa-miR-6797-5p, hsa-miR-6800-3p, hsa-miR-6803-5p, hsa-miR-6804-3p,
hsa-miR-6805-3p, hsa-miR-6807-5p, hsa-miR-6808-5p, hsa-miR-6809-3p, hsa-miR-6810-5p, hsa-miR-6811-3p, hsa-miR-6814-5p, hsa-miR-6817-3p, hsa-miR-6818-3p, hsa-miR-6818-5p, hsa-miR-6823-3p, hsa-miR-6824-3p, hsa-miR-6827-3p, hsa-miR-6830-3p, hsa-miR-6831-5p, hsa-miR-6832-3p, hsa-miR-6832-5p, hsa-miR-6833-3p, hsa-miR-6835-5p, hsa-miR-6838-5p, hsa-miR-6840-3p, hsa-miR-6842-5p, hsa-miR-6844, hsa-miR-6845-3p, hsa-miR-6847-3p,
hsa-miR-6847-5p, hsa-miR-6849-3p, hsa-miR-6851-5p, hsa-miR-6855-5p, hsa-miR-6856-5p, hsa-miR-6858-5p, hsa-miR-6859-5p, hsa-miR-6864-3p, hsa-miR-6867-3p, hsa-miR-6867-5p, hsa-miR-6868-5p, hsa-miR-6870-3p, hsa-miR-6870-5p, hsa-miR-6872-3p, hsa-miR-6873-3p, hsa-miR-6873-5p, hsa-miR-6875-3p, hsa-miR-6876-5p, hsa-miR-6878-5p, hsa-miR-6880-5p, hsa-miR-6881-3p, hsa-miR-6883-3p, hsa-miR-6884-5p, hsa-miR-6885-3p, hsa-miR-6887-3p,
hsa-miR-6888-3p, hsa-miR-6889-3p, hsa-miR-6890-3p, hsa-miR-6890-5p, hsa-miR-6891-3p, hsa-miR-6891-5p, hsa-miR-6892-3p, hsa-miR-6892-5p, hsa-miR-6893-5p, hsa-miR-6895-3p, hsa-miR-7-1-3p, hsa-miR-7-2-3p, hsa-miR-7-5p, hsa-miR-7107-5p, hsa-miR-7108-3p, hsa-miR-7110-3p, hsa-miR-7110-5p, hsa-miR-7111-3p, hsa-miR-7111-5p, hsa-miR-7112-3p, hsa-miR-7112-5p, hsa-miR-7113-3p, hsa-miR-7114-3p, hsa-miR-7151-3p, hsa-miR-7157-3p,
hsa-miR-7157-5p, hsa-miR-7158-3p, hsa-miR-7160-5p, hsa-miR-7162-3p, hsa-miR-7162-5p, hsa-miR-744-3p, hsa-miR-744-5p, hsa-miR-758-5p, hsa-miR-761, hsa-miR-765, hsa-miR-766-5p, hsa-miR-767-5p, hsa-miR-7702, hsa-miR-7705, hsa-miR-7847-3p, hsa-miR-7848-3p, hsa-miR-7852-3p, hsa-miR-7853-5p, hsa-miR-7856-5p, hsa-miR-7974, hsa-miR-7976, hsa-miR-7977, hsa-miR-802, hsa-miR-8052, hsa-miR-8054,
hsa-miR-8055, hsa-miR-8058, hsa-miR-8063, hsa-miR-8067, hsa-miR-8068, hsa-miR-8069, hsa-miR-8071, hsa-miR-8080, hsa-miR-8083, hsa-miR-8084, hsa-miR-8085, hsa-miR-8485, hsa-miR-873-3p, hsa-miR-873-5p, hsa-miR-875-3p, hsa-miR-875-5p, hsa-miR-877-3p, hsa-miR-877-5p, hsa-miR-885-5p, hsa-miR-887-3p, hsa-miR-892c-5p, hsa-miR-9-5p, hsa-miR-922, hsa-miR-92a-2-5p, hsa-miR-92a-3p,
hsa-miR-92b-3p, hsa-miR-93-5p, hsa-miR-940, hsa-miR-96-3p, hsa-miR-98-5p, hsa-miR-99b-5p
